# muscle myosin complex

Organism: Rattus norvegicus
Source: Gene Ontology annotations
Aspect: cellular component
Evidence codes: IDA direct assay; IEA electronic annotation; ISO sequence orthology; NAS non-traceable author statement

A filament of myosin found in a muscle cell of any type.

Genes annotated directly (4):
- Myh1 (myosin heavy chain 1): part of, IDA PMID:8227143; IEA; ISO
- Myh11 (myosin heavy chain 11): part of, NAS PMID:7684561; ISO
- Myh6 (myosin heavy chain 6): part of, IDA PMID:3693405; IEA
- Myh7 (myosin heavy chain 7): part of, IDA PMID:3693405; IEA

Genes annotated directly: part of, IEA (4):
Myh13, Myh15, Myh3, Myh7b

Identifier: GO:0005859
Parent terms: is a myosin II complex; part of contractile muscle fiber
